Organism: Homo sapiens
Source: Harmonizome dataset GO Biological Process Annotations 2015
Set type: biological process

Genes (374):
ACE, ACOX1, ACSBG2, ACVR2A, ADAM18, ADAM28, ADAM29, ADAMTS2, ADCY10, ADCYAP1R1, ADGRG2, ADIG, AFG2A, AK7, AKAP14, AKAP9, ALKBH5, APOB, ARID4A, ARID4B, ASF1B, ASPM, ASZ1, ATAT1, ATP1A4,
ATRX, AXL, AZIN2, B4GALNT1, BAG6, BCAP31, BCL2L1, BCL2L10, BCL2L11, BCL2L2, BCL6, BIK, BIRC3, BMAL1, BMP15, BOLL, BRCA2, BRD2, BRDT, CABS1, CADM1, CALR, CALR3, CATSPER1, CATSPER2,
CATSPERB, CATSPERD, CATSPERG, CATSPERZ, CCIN, CCNA1, CCNB1, CCNI, CCT6B, CDC25C, CDK16, CDYL, CELF3, CEP131, CETN2, CHTF18, CIMAP1A, CIP2A, CIT, CLDN11, CLOCK, CNBD2, CNR1, CREB3L4, CREM,
CRTAP, CTDNEP1, CTSH, CTSV, CYLC1, CYLC2, CYP26B1, DAZ1, DAZ2, DAZ3, DAZ4, DAZAP1, DAZL, DDX20, DDX4, DEDD, DEFB118, DIAPH2, DIAPH3, DMC1, DMRT1, DNAH9, DNAJA1, DNMT3A, DNMT3L,
DPCD, DRC7, DUSP13B, DYNLL1, DZIP1, E2F1, EIF5A2, ELL3, ERCC1, FAM50A, FANCD2, FANCF, FANCL, FKBP6, FMN2, FOXA3, FOXJ1, FSHB, FSHR, FST, FSTL3, GAL3ST1, GAMT, GATA4, GDF9,
GGN, GGNBP2, GGT1, GJA10, GLI1, GMCL1, H1-1, H1-6, H2AX, HERC2, HERC4, HERPUD2, HEXB, HORMAD1, HOXA10, HOXA11, HOXA9, HSF1, HSF2, HSF2BP, HTT, IFT81, IGF2R, IMMP2L, ING2,
INPP5B, INSL3, JAG2, KASH5, KATNAL1, KDM2B, KHDRBS3, KIT, KLF17, KMT2D, KRT9, LGR4, LHCGR, LIMK2, M1AP, MAEL, MAK, MARF1, MAS1, MCM8, MCM9, MEA1, MEI4, MEIG1, MERTK,
MICAL2, MLH1, MORC1, MOV10L1, MSH4, MST1, MYCBP, MYCBPAP, NANOS2, NANOS3, NDC1, NDRG3, NLRP14, NME5, NME8, NOBOX, NOTCH1, NPAP1, NR0B1, NR2C2, NR6A1, OAZ3, ODF1, ODF4, OR7C1,
OVOL1, PAFAH1B2, PAFAH1B3, PAIP2, PAQR5, PAQR7, PAQR8, PARN, PATZ1, PAX5, PCDHGA4, PCDHGA9, PCYT1B, PGAM2, PGM3, PHC2, PIAS1, PIWIL2, PIWIL3, PIWIL4, PLEKHA1, PMCH, PRDM9, PRDX4, PRKACG,
PRKAG1, PRM1, PRM2, PROK2, PRSS21, PRSS42P, PTTG1, PXT1, RACGAP1, RAD18, RAD21L1, RAD23B, RAD51C, RARA, RBMY1B, RBP4, REC8, RGS2, RHOXF1, RNF114, RNF151, ROPN1B, ROS1, RPL10L, RPL39L,
RUVBL1, SBF1, SCMH1, SERPINA5, SETX, SFMBT1, SGPL1, SIAH1, SIRT1, SKIL, SLC22A16, SLC2A14, SLC9C1, SLCO4C1, SMAD1, SOD1, SOHLH1, SOX17, SOX30, SOX8, SOX9, SPA17, SPAG11B, SPAG16, SPAG4,
SPAG9, SPATA16, SPATA19, SPATA2, SPATA20, SPATA22, SPATA24, SPATA25, SPATA31A3, SPATA31A5, SPATA31A6, SPATA31A7, SPATA31C1, SPATA31C2, SPATA31D1, SPATA31D3, SPATA31D4, SPATA31E1, SPATA32, SPATA6, SPATA9, SPEF2, SPIN1, SPIN2A, SPIN2B,
SPIN3, SPIN4, SPMAP2, SPMIP6, SPO11, SRC, SSTR1, SSTR2, SSTR3, STRA8, STYX, SUN5, SYCE3, SYCP1, TAF4B, TAF7L, TBATA, TBP, TCFL5, TCP11, TDRD1, TDRD12, TDRD6, TDRD7, TDRD9,
TDRKH, TDRP, TESK1, TESK2, TESMIN, TEX15, TEX19, TNP2, TOB2, TP63, TRIM27, TRIP13, TSGA10, TSNAX, TSNAXIP1, TSPY2, TSPY4, TSPY8, TSSK3, TSSK4, TUBD1, TXNDC2, TXNDC8, TXNRD3, TYRO3,
UBE2B, UBR2, USP42, USP9X, USP9Y, UTP14C, VCX, VIPAS39, WDR33, WDR48, WFDC2, WIPF3, WNT3, XRN2, YBX2, YBX3, YY1, ZFP41, ZGLP1, ZNF148, ZNF296, ZNF35, ZNF541, ZSCAN2

Set: gamete generation
The generation and maintenance of gametes in a multicellular organism. A gamete is a haploid reproductive cell. (Gene Ontology, GO_0007276)
Link: http://amigo.geneontology.org/amigo/term/GO:0007276
